Organism: Danio rerio
Source: FishEnrichr library GO Biological Process GeneRIF Predicted zscore
Set type: genes predicted for the term from their co-expression with genes already linked to it

Genes (69):
- abcc5 (ATP binding cassette subfamily C member 5)
- aicda (activation induced cytidine deaminase)
- atp6v0cb (ATPase H+ transporting V0 subunit cb)
- bmb (brambleberry)
- celf2 (cugbp, Elav-like family member 2)
- col1a2 (collagen, type I, alpha 2)
- csnk1db (casein kinase 1, delta b)
- ctnnb1 (catenin beta 1)
- cyp19a1a (cytochrome P450 family 19 subfamily A member 1a)
- daam1a (dishevelled associated activator of morphogenesis 1a)
- dazl (deleted in azoospermia like)
- elovl4b (ELOVL fatty acid elongase 4b)
- eml1 (EMAP like 1)
- frem2b (FRAS1 related extracellular matrix 2b)
- fscn1a (fascin actin-bundling protein 1a)
- gas2l3 (growth arrest specific 2 like 3)
- gatd3l (glutamine amidotransferase class 1 domain containing 3, like)
- gja10b (gap junction protein alpha 10 b)
- gnb1a (G protein subunit beta 1a)
- gnb5b (G protein subunit beta 5b)
- gpr151 (G protein-coupled receptor 151)
- grip2a (glutamate receptor interacting protein 2a)
- guca1ab.1 (guanylate cyclase activator 1Ab.1)
- hs3st3l (heparan sulfate (glucosamine) 3-O-sulfotransferase 3-like)
- hsp70.3 (heat shock cognate 70-kd protein, tandem duplicate 3)
- hsp90aa1.2 (heat shock protein 90 alpha family class A member 1, tandem duplicate 2)
- ifng1r (interferon gamma related)
- ip6k2a (inositol hexakisphosphate kinase 2a)
- irx3b (iroquois homeobox 3b)
- kif5aa (kinesin family member 5A, a)
- lhx9 (LIM homeobox 9)
- LOC100149700
- msi2b (musashi RNA-binding protein 2b)
- ndrg1b (N-myc downstream regulated 1b)
- nlk2 (nemo-like kinase, type 2)
- nr4a3 (nuclear receptor subfamily 4, group A, member 3)
- nrp2b (neuropilin 2b)
- nrxn2a (neurexin 2a)
- nsfa (N-ethylmaleimide-sensitive factor a)
- numbl (NUMB like endocytic adaptor protein)
- opn1lw1 (opsin 1 (cone pigments), long-wave-sensitive, 1)
- opn4.1 (opsin 4.1)
- pde6c (phosphodiesterase 6C, cGMP-specific, cone, alpha prime)
- pdha1b (pyruvate dehydrogenase E1 subunit alpha 1b)
- per2 (period circadian clock 2)
- pou4f2 (POU class 4 homeobox 2)
- prnpa (prion protein a (Kanno blood group))
- prox1a (prospero homeobox 1a)
- pth1a (parathyroid hormone 1a)
- pth4 (parathyroid hormone 4)
- rbp3 (retinol binding protein 3)
- rho (rhodopsin)
- rhol (rhodopsin, like)
- rtn4r (reticulon 4 receptor)
- sema6a (sema domain, transmembrane domain (TM), and cytoplasmic domain, (semaphorin) 6A)
- six7 (SIX homeobox 7)
- slc4a1b (solute carrier family 4 member 1b (Diego blood group))
- slit1a (slit homolog 1a (Drosophila))
- slit2 (slit homolog 2 (Drosophila))
- spon1b (spondin 1b)
- stmn4 (stathmin-like 4)
- sulf2b (sulfatase 2b)
- tefa (TEF transcription factor, PAR bZIP family member a)
- tgfb1a (transforming growth factor, beta 1a)
- tgfbi (transforming growth factor, beta-induced)
- tlr3 (toll-like receptor 3)
- upk3b (uroplakin 3b)
- zap70 (zeta chain of T cell receptor associated protein kinase 70)
- zic3 (zic family member 3 heterotaxy 1 (odd-paired homolog, Drosophila))

Gene list: regulation of locomotor rhythm (GO:1904059)
